Organism: Saccharomyces cerevisiae
Source: YeastEnrichr library GO Biological Process 2018
Set type: genes annotated to a Gene Ontology biological process

Genes (9):
- MET12 (methylenetetrahydrofolate reductase (NAD(P)H) MET12)
- MET6 (5-methyltetrahydropteroyltriglutamate-homocysteine S-methyltransferase)
- HOM6 (homoserine dehydrogenase)
- HOM3 (aspartate kinase)
- STR3 (cystathionine beta-lyase STR3)
- MET22 (3'(2'),5'-bisphosphate nucleotidase)
- MET13 (methylenetetrahydrofolate reductase (NAD(P)H) MET13)
- MET2 (homoserine O-acetyltransferase)
- HOM2 (aspartate-semialdehyde dehydrogenase)

Gene list: methionine biosynthetic process (GO:0009086)
